PIK3C2G
Homo sapiens, Harmonizome dataset Pathway Commons Protein-Protein Interactions

phosphatidylinositol-4-phosphate 3-kinase, catalytic subunit type 2 gamma. The protein encoded by this gene belongs to the phosphoinositide 3-kinase (PI3K) family. PI3-kinases play roles in signaling pathways involved in cell proliferation, oncogenic transformation, cell survival, cell migration, and intracellular protein trafficking. This protein contains a lipid kinase catalytic domain as well as a C-terminal C2 domain, a characteristic of class II PI3-kinases. C2 domains act as calcium-dependent phospholipid binding motifs that mediate translocation of proteins to membranes, and may also mediate protein-protein interactions. This gene may play a role in several diseases, including type II diabetes. Alternative splicing results in multiple transcript variants. [provided by RefSeq, Jan 2014] (NCBI Entrez Gene Database, 5288)

Link: http://www.ncbi.nlm.nih.gov/gene/5288
Set type: interacting protein
Association: protein-protein associations from low-throughput or high-throughput protein-protein interaction data
Measurement: association by data aggregation

Genes (29):
ABI2, ARPC2, ACTR2, ARPC1A, PDPK1, NCKIPSD, NCKAP1, ACTB, BRK1, WIPF1, WASF1, NCK1, ACTR3, ARPC5, ARPC3, ARPC4, ABI1, WIPF2, WASF2, CDC42, RAC1, GRB2, WAS, WASF3, BAIAP2,
CYFIP2, WASL, ACTG1, MYO10
